lysosomal storage disease
Homo sapiens, Alliance of Genome Resources disease annotations

An inherited metabolic disorder that involve an abnormal accumulation of substances inside the lysosome resulting from defects in lysosomal function.

Identifier: DOID:3211
Synonyms: disorder of lysosomal enzyme; inborn lysosomal enzyme disorder; lysosomal enzyme disorder; lysosomal enzyme disorders; lysosomal storage diseases; lysosomal storage metabolism disorder
Parent terms: is a inherited metabolic disorder
Child terms with annotated genes: Danon disease (1); aspartylglucosaminuria (1); pycnodysostosis (2); galactosialidosis (1); Schindler disease (1); cystinosis (3); mucopolysaccharidosis (19); beta-mannosidosis (1); Mannosidase Deficiency Diseases (2); Lysosomal Storage Diseases, Nervous System (43); lipid storage disease (326)
Further genes annotated only to more specific terms: 351
Evidence codes: IAGP association of genotype and phenotype; IEA electronic annotation

Associated genes (16):
- CTSA (cathepsin A): implicated, IAGP PMID:8514852
- GGA1 (golgi associated, gamma adaptin ear containing, ARF binding protein 1): implicated via orthology, IEA based on Gga (Dme)
- SLC66A1LP (solute carrier family 66 member 1 like, pseudogene): implicated via orthology, IEA based on laat-1 (Cel)
- GGA2 (golgi associated, gamma adaptin ear containing, ARF binding protein 2): implicated via orthology, IEA based on Gga (Dme)
- TFEB (transcription factor EB): implicated via orthology, IEA based on Mitf (Dme)
- GGA3 (golgi associated, gamma adaptin ear containing, ARF binding protein 3): implicated via orthology, IEA based on Gga (Dme)
- CLCN7 (Cl-/H+ antiporter 7): implicated via orthology, IEA based on clcn7 (Dre) | implicated, IAGP
- GLA (galactosidase alpha): implicated via orthology, IEA based on Gla (Rno)
- TFE3 (transcription factor binding to IGHM enhancer 3): implicated via orthology, IEA based on Mitf (Dme)
- SLC66A1 (solute carrier family 66 member 1): implicated via orthology, IEA based on laat-1 (Cel)
- VPS16 (VPS16 core subunit of CORVET and HOPS complexes): implicated via orthology, IEA based on vps16 (Dre)
- SLC17A5 (solute carrier family 17 member 5): implicated via orthology, IEA based on Slc17a5 (Mmu)
- TFEC (transcription factor EC): implicated via orthology, IEA based on Mitf (Dme)
- AGA (aspartylglucosaminidase): implicated, IAGP PMID:1703489
- MITF (melanocyte inducing transcription factor): implicated via orthology, IEA based on Mitf (Dme)
- HEXB (hexosaminidase subunit beta): implicated via orthology, IEA based on hexb (Dre)
